# microtubule organizing center

Organism: Drosophila melanogaster
Source: Gene Ontology annotations
Aspect: cellular component
Evidence codes: IBA biological aspect of ancestor; IDA direct assay; IEA electronic annotation

An intracellular structure that can catalyze gamma-tubulin-dependent microtubule nucleation and that can anchor microtubules by interacting with their minus ends, plus ends or sides.

Genes annotated directly (4):
- chb (chromosome bows): is active in, IBA | located in, IDA PMID:10899121
- nuf (nuclear fallout): colocalizes with, IDA PMID:17581858
- Rab11 (Rab11): colocalizes with, IDA PMID:17581858
- asp (abnormal spindle): located in, IDA PMID:10073938; IEA

Genes annotated directly: located in, IEA (23):
btv, Cdc14, CLIP-190, cnn, Dhc98D, gammaTub23C, gammaTub37C, Grip128, Grip163, Grip75, Grip84, Grip91, kl-2, klar, koi, Msp300, msps, Mzt1, Nin, Patronin, Plp, t-Grip84, wrd

Genes annotated directly: is active in, IBA (19):
- Mst27D (Male specific transcript 27D)
- CG18190 (uncharacterized protein)
- Cluap1 (Clusterin associated protein 1)
- Rad51D (Rad51 recombinase D)
- Eb1 (Eb1)
- CG2955 (uncharacterized protein)
- CG32371 (uncharacterized protein)
- asl (asterless)
- CycJ (Cyclin J)
- IFT57 (Intraflagellar transport 57)
- CycE (Cyclin E)
- CG42399 (uncharacterized protein)
- CG15306 (uncharacterized protein)
- CycA (Cyclin A)
- CycB (Cyclin B)
- spdi (split discs)
- Kif3C (Kinesin family member 3C)
- IFT46 (Intraflagellar transport 46)
- CycD (Cyclin D)

Further genes annotated to more specific terms (198):
spas Cc2d2a CG15208 wts Erk7 TpnC4 CG31019 tctn Sec13 dgt6 CG10137 IFT52 robls54B tacc CG17493 Rcd6 dgt5 Slmap CG3062 Tbcb CG7131 JTBR Zmynd10 p47 Cep89
Neurl4 HERC2 CG3769 TTLL1A Rilpl jub Map60 Lis-1 Oseg4 Klp59D CG8851 Bug22 CG17816 mats toc CG6664 CG31275 Mps1 Girdin DCTN2-p50 CCDC151 twy Git Cep135 alphaTub84B
robl CG6980 CG14995 Grip71 Pp2A-29B ana2 Bub1 CG13526 TTLL4A TTLL6B mira TpnC41C DCTN4-p62 robl22E ssp2 CG10053 CG4681 TTLL5 kat-60L1 TTLL6A Dred Ist1 spd-2 CG6191 CG16896
CG31960 mars wake CG3213 Alms1b mud aurA Ote CG46427 CG5614 BBS4 Gcn5 SAK Cp110 IFT54 Fign CG13693 CG7886 Cen CG42699 p120ctn HDAC6 Cnb mus101 hook
robl37BC Gorab ana3 CG34297 robl62A Mks1 t-Grip91 sgg CG10822 Cep97 ana1 Rcd4 CG7218 Sas-6 Cby CG13032 mts CG4714 nompB DCTN1-p150 CG45105 Chro corto Cam Lk6
ALiX Hyls1 Cp190 CG15602 IFT20 Sdb aurB fzy Sptz fzr CG15564 DZIP1 Ttc26 CG3437 Cep290 CG1113 Gas8 TpnC73F Alms1a BBS1 vih CG4712 TTLL1B BHD TTLL4B
nmdyn-D7 sced ctp sstn TpnC25D t-Grip128 rempA Fam92 kat80 Sgt1 Xrcc2 CG4970 Hsp83 Kat60 Sas-4 nudE CG10068 BBS8 Bruce Klp61F 14-3-3epsilon Wdr62 CG17122 unc Rrp6
Pp4-19C polo Klp59C CG16837 CG13436 Nna1 BBS5 CG10874 Nek2 Oseg2 azot Dlic CG31802 Klp10A TpnC47D ncd Nup62 dila CG10834 Poc1 CG17118 del Blos2

Identifier: GO:0005815
Synonyms: microtubule organising centre; MTOC
Parent terms: is a cellular anatomical structure; part of microtubule cytoskeleton
Child terms with annotated genes: gamma-tubulin complex (14); centrosome (154); centriole (55); katanin complex (1); interphase microtubule organizing center (2); ciliary basal body (67)
